Cdk9 (cyclin dependent kinase 9) (part 1 of 3)
Mus musculus, TFLink, small- and large-scale evidence

Targets (7600):
Bacc1, Pop7, Zdhhc21, Afg2a, Atf3, Ostm1, Tmem268, Kcnip2, Cdca7, Lnpep, Hs6st2, Dstn, Sharpin, Flot1, Meis1, Dab2ip, Inpp4b, Stk25, Zc3hav1, Zfp947, Isoc2b, Alyref2, Rcbtb2, Gtf2f2, H2ac8,
Cmtr1, Dcaf7, Zfyve27, Sh3yl1, Rbm17, Irf2bp1, Tceanc, Setx, Apbb2, Ggnbp1, Ube2g1, Hmbox1, Zfyve1, Nkiras2, 4930503L19Rik, Serpine1, Osbpl2, A130057D12Rik, Uqcc1, Lrrc59, Pard6g, Mbnl1, Eif1ax, Exosc10, Uchl5,
Yeats4, Map3k2, Csgalnact2, Tspan14, Pdp1, Dynll1, Plrg1, Zfp58, Fam161a, Wfs1, Slc29a3, Nfkbib, Fyttd1, Tprn, Sema4d, Atrn, Meak7, Dapk1, Smim12, Slc26a11, Pdp2, Pdk1, F8, Gltp, Kyat3,
Zfand2b, Wwtr1, Zbtb21, Gtf3c2, Ccl2, Stt3b, Exoc8, Jarid2, Gng2, Nadk, Cdc42ep3, Tpst1, Snrnp25, Myocd, Ak7, Use1, Camk4, Zfp326, Fam120b, Iqgap1, Fastkd2, Rrp7a, Zc2hc1a, Espl1, Plekha4,
Vps36, Ubac2, Emp3, Gabarap, Bad, Ets2, Cacybp, Pink1, Rbl2, Agpat3, Dclre1a, Nemp1, Wnk2, Mrpl4, Qser1, Lamtor1, Ccdc146, Pon2, Slain2, Snai1, Zfp637, Alg10, Lsm6, Fos, Emc10,
Uck1, Bspry, Tbx15, Cetn2, Snx30, Thnsl1, Amfr, Stxbp4, Ap1ar, Hyou1, Prdm4, Tmem143, Proser1, Taf6l, Rprml, Phldb3, Ifnlr1, Rarres2, Def8, BC049762, Acad12, 9530068E07Rik, Vps45, Ube2v2, Galns,
Junb, Cox8a, Lzic, Cdh15, Sfxn2, Acsl1, Zdbf2, Polr2l, Rab4b, Eif6, Tmem185b, Trdmt1, Lpar3, Hoxa1, Adat3, Ndc1, Gmpr2, Tmem50b, Whamm, Arrdc1, Mus81, Daxx, Cln6, Prcp, Foxp1,
Rai14, Lnx2, Ccdc191, Ndor1, G6pc3, Etf1, Plekhg5, Tbc1d13, Fam161b, Vash2, Nipsnap3b, Limch1, Ankra2, Rab11fip2, Akt2, Apeh, Atp11b, Copz1, Aaas, Trmt10a, Pmepa1, Trak2, Pls3, Ipo13, Rap2c,
Tep1, Slf1, Zfp945, Edc3, Map4k2, Ddx54, Aox1, Pcgf3, Cops9, Hmgb1, Parp6, Abhd17c, Pcdh7, Lsm8, Synj2bp, Marveld1, Eif4g3, Mpdu1, Snrpb, Pdcd2l, Spast, Foxi3, Ufm1, Pecr, Prorsd1,
Zfp800, Tmem175, Bach1, Sar1a, Cald1, Idh3b, Fhl4, Rtf2, Mepce, Mindy1, Pmpca, Trappc3, Pdf, Nfat5, Tefm, Ahcyl1, Grwd1, Tceanc2, Trir, Mims1, Npepl1, Polr2c, Zdhhc20, Ttc41, Depdc5,
Mrpl1, Marchf2, Cnot3, Dhx29, Fgf20, Aprt, Gm20390, Ate1, Dnajc13, Tm7sf3, Arl5b, Wdr31, Ccser1, Zfp704, Pole3, Dnaja1, Ncald, Zbtb9, Ccdc71, Psenen, Gcnt1, Ap3m2, Prkg2, Eaf2, Atm,
Vps13b, Cep290, Pdzd11, Snhg16, Sh3bp1, Flywch1, Clcn2, Ciart, Gas2l1, Rad1, Ddhd1, Pknox1, Psmc3ip, Washc3, Erh, Timm44, Efcab7, Gclc, Rps13, Prpf3, Arf1, Eif2b5, Gpt2, Stx12, Nipsnap2,
Dbnl, Wdr77, Slc25a4, St3gal5, Dalrd3, Cnksr3, Sft2d1, Shisa5, Mat2b, Zfp882, Cep295, Ntmt1, Sfi1, Rab22a, Tpst2, Cby1, Srrm2, H3-3a, Adgrb1, Hic1, Lce1h, Atad5, Eaf1, Gk5, Nudt17,
Cyb5r1, Sec24c, Smarca4, C5ar2, Tgfbr3, Nucleolin, Sirt3, Trnau1ap, Ptpn18, Emp1, Nup210, Dctd, Dnaaf1, Iqcb1, Lsm11, Srd5a1, Akap8l, Dnai4, Rabggta, Ndufa10, Adcy7, Tcta, Prdx2, Nisch, Gabrb3,
Tshr, Hyal2, Akr1e1, Thap4, Lamtor2, Rrs1, Arhgap11a, Atp1a1, Mrpl22, BC025920, Chd1l, Cryz, Cd82, Usp10, Golgb1, Osbpl10, Fhl3, AU040320, Gmfb, Ogdh, Kpna6, Tsc22d4, Lin54, Med28, Rab14,
Rpl3, Sdhc, Castor1, Hipk2, Dap3, Hepacam2, Stat3, Dhrs9, Stip1, E2f4, Golga3, Tpm1, Spanxn4, Gm49486, Jtb, Sec61a1, Vta1, Adamts5, Zfp46, Cop1, Exosc2, Sdad1, Wnt10a, Tmem79, Acad10,
Cbarp, Gars1, Pphln1, Hnrnpd, Trpm8, Rph3al, Pms1, Ercc4, Mapda, Atn1, Zfp644, Cdc40, Esyt2, Arpc2, Tent2, Mblac2, Ptpn12, Abce1, Adrm1, Plekha3, Kif9, Vgll3, Smox, Arhgef28, Mtnap1,
Vps26a, Tinagl1, Ttc38, Plgrkt, Pcgf2, Tamm41, Copb1, Dsel, Coprs, Pax6, Fancf, Tatdn3, Ing2, Ptpn21, Mrpl11, Rgs3, Dnai7, Zfp938, Slc66a1, Mrpl35, Leng1, Fem1c, Bri3, Fastkd5, Lrrc41,
Degs1, Plec, Fbxo48, Zfp277, Mmp25, Tbx20, Sfpq, Rexo2, Psmc6, Irs2, Ift70a1, Wdr90, Tmem39a, Sp3, Relch, Hnrnpa3, Mlf2, Ppp2r2d, Hgsnat, Wdr12, Dusp10, Tob2, Dido1, Samd1, Scyl1,
Nicol1, Pmpcb, Kif13b, Large1, Spp1, Mapkapk2, Mcm7, Impdh1, Mapk1, Rpl36, Ypel3, Ly75, H2bc12, Garin5a, Vdac1, Atp7b, Zfp949, Xpo6, Hmcn1, Prdm15, Zfp512, Prx, Thoc2, Gm21992, Actl6a,
Anks1, L2hgdh, Bcl9, Bbc3, Psmb2, Zfp446, Hrh1, Lysmd1, Hnrnph1, Zswim6, Galnt1, Acbd4, Kremen1, Lfng, Mtmr10, Nsun3, Qsox1, Snx1, Rpl10, Pla2g6, Ctdsp2, Hey2, Arfip1, Ppp6c, Cfap44,
Cage1, Hhat, Rere, Arb2a, Rhpn2, Calm2, Smg7, Gpatch2, Galk2, Septin11, Arl3, Fam124b, Rell1, Fbxo36, Asb6, Ggt7, Zfp865, Mks1, Rpa1, Hnrnpr, Rngtt, Ptbp3, Casp8ap2, Tlcd1, Ebag9,
Slc6a3, Copa, Dnmt3b, Ell, Spata1, Fgfr2, Ep400, Golm2, Chrm2, Gm29394, Snx8, Dyrk2, Nptn, Clec2d, Mex3a, Katnal1, Dlgap4, Ssna1, Uba2, Josd2, Ift80, Chmp2a, Smarcd2, Faap24, Hydin,
Atp5po, P2rx4, Ap3s1, Myl4, Mindy2, Slc5a3, Nol9, Sh3bp4, Pfkfb2, Rbm12b2, Kank2, F2r, Ankzf1, Sema5b, Cpap, Pkd1, P3h4, Wdsub1, Acat1, Cnot1, Casp2, Septin7, Iscu, Mvb12b, Lpcat4,
Prrg2, Vars1, Gm3164, Tex14, Fech, Manea, Cux1, Apoe, Ablim1, Lclat1, Fignl1, Otud5, Abhd16b, Clip1, Eprs1, Ccm2, Ube2c, Fbxw11, Dut, Syngr4, Tubgcp4, Ccdc38, Abcc4, Cdt1, Syngr2,
Puf60, Arhgap22, Heatr1, Lrrc57, Slc48a1, Tmem258, Aldh7a1, Spag9, Fads2, Prkacb, Aktip, Dbn1, Ptpn23, A330017A19Rik, Phf20, Sf1, Ndufs1, Ric8a, Ehmt1, Pias3, Col23a1, Mtmr3, Snx24, Brd4, Tmed5,
Eif5a2, Yy1, Zfp748, Zfp120, Mybbp1a, Ifi211, Mdh2, Smg9, Ubl3, Dop1b, Atp6v0c, Nhlrc1, Tgfbr2, Efcab11, Slc72a1, Mettl9, Usp2, Pus1, Ifnz, Wls, Wiz, Nhp2, AW554918, Dab2, Wee1,
Cpt2, Bbx, Tnpo2, Borcs7, Foxred2, Ptprg, Bloc1s2, Asl, Kif26a, Zfp707, Zbtb43, Nrep, Rbm4, Tmem170b, Myo1h, Nprl2, Lig1, Mpv17, Clcn3, Cap1, Zfp740, Wdfy2, Klf16, Eef1akmt1, Edf1,
Bag6, Fgfr1op2, Mrpl42, Glmn, Flcn, Zfp526, Txlng, Gtpbp6, Pip4p1, Ddhd2, Pabpn1, F2rl3, Sf3a1, Lmo2, Nrg4, Chd3, Sesn2, Pxmp4, Tm2d1, Gm5475, Adamts8, Acyp1, Rusf1, Atg9a, Asns,
Lzts2, Arl6ip1, Pds5a, Golm1, Mdk, Golga1, Irx2, Maco1, Sdhaf4, Endou, Slc35b4, Suco, Pfn2, Ier2, Rad18, Rxra, Snapin, Lhfpl7, Tpt1, Tdp2, Ptgfr, Tpmt, Gm2a, Ahnak, Dhx37,
Pygl, Dcaf6, Mix23, Tpbg, Selenoo, Txndc16, Adgra3, Cobll1, S100a4, Kpnb1, Lrrk2, Ywhaz, Coil, Erlin1, Dnajb12, C1galt1, Hdgfl3, Zfp422, Mettl26, Wdr45, Gba1, Snapc3, Thtpa, Cox7a2l, Rps6ka2,
Resf1, Lpcat3, Mutyh, Agpat4, Col3a1, Zfp13, Lrrc56, Slc35e1, Smad4, Eif2ak3, Gpr19, Eloa, Slc6a4, Mis18a, Mrpl36, Cemip, Ccdc138, Phkb, Slx4, Ppm1l, Nck1, Mavs, Helb, Slc26a2, Smurf1,
Cep350, Gm10190, Vps33a, Rad9b, Rsl24d1, Epn1, Prdm11, Prdm5, Rabgap1l, Stx8, Phlda3, Ndufab1, Vps29, Mgat1, Cox20, Haus4, Dgke, Ahi1, Pde5a, Smim20, Tmem168, Ergic1, Mettl21a, Myh10, Rbl1,
Cbr4, Ehd3, Abcb10, Vgf, Pcm1, Ppp1r16a, Antkmt, Tchp, Nup35, Fbxw2, Kdm1a, Git2, Vpreb1a, Lrsam1, Dcaf12, Pdxdc1, Dnajc1, C2cd2l, Zfp661, Dnajb14, Hdlbp, Epo, Kif4, Phlpp1, Scly,
Slc38a7, Crot, Wdr76, Nup88, G2e3, Osbpl9, Mul1, Rplp0, Adgrl3, Mtres1, Mtfr2, Mms19, Adar, Zfp672, Tbck, Eva1c, Hbegf, Spag6, Mxd3, Arel1, Dnajc8, Zcchc4, Cdkn2d, Fbxo10, Zfp128,
Morf4l1, Bin2, Ehbp1, Nudt5, Trex1, Ammecr1l, Ephb3, Teddm2, Emg1, Kif13a, Casc3, Cenpo, Slc22a23, Psap, Hspa9, Snx22, Atad1, Cdca4, Usp20, Rnf10, Rnf121, Cyren, Acaca, Kin, Zeb1,
Naa15, Btaf1, Mlkl, Yap1, Ptpre, Uba52, Mc5r, Sf3a2, Gse1, Kctd18, Ggact, Tmem87a, Lipt2, Cnot11, Igf1, Mrps24, Coro2b, Man2b2, Tspyl3, Otub1, Col4a2, Ndufs4, Pomp, Wsb1, Arpc1a,
Rc3h1, Wnt10b, Manba, Setd2, Adam19, Tgif1, Srp68, Meaf6, Etnk2, Odad3, Dennd1a, Dyrk1a, Tmem44, Mpg, Atpsckmt, Fam72a, Slit2, Uri1, Arfgap1, Dcun1d4, Rpl12, Thumpd3, Aldh6a1, Dele1, Atp5if1,
Crocc, Wipf2, Dhfr, Entpd7, Bloc1s5, Lysmd2, Cfl1, Plag1, Gnpda2, Dcp1b, Ubald2, Mars1, Lrpprc, Cc2d1b, Eef1akmt3, Bag4, Pgbd1, H1f2, Pgk1, Cpt1c, Phldb1, Cbfa2t2, Pou2f1, Stx17, Cfap119,
Rnf166, Ccdc116, Bnip3l, Tor1a, Pcgf6, Dusp14, Cd53, Mob1a, Zfp655, Sash1, Ssbp2, Lcp1, Tfec, Afdn, Gm28047, Safb, Syn2, Ifngr2, Agpat5, Mthfr, Eif3a, Ltc4s, Evi5, Rarb, Med22,
Mcm2, Cc2d1a, Dhrs11, Arl4a, Mroh8, Phf19, Per1, Mfsd8, Ddx25, Tmem165, Tex2, Fpgt, Timcc, Dhx16, Fam168b, Wdr37, Smim19, Mrpl32, Frat2, Wbp1l, Pdap1, Pde7a, Ltbp1, Ap1m1, Rcc1,
Prdx1, Tor1aip1, Thap11, Nelfb, Rnft2, Ccdc57, H2ac15, Polr2d, Hebp1, Gpatch3, Zcrb1, Nf2, Rpl19, Sec23b, Prkab2, Trim13, Chchd1, Ube2e1, Ddx11, Ccdc9, Ier5, Son, Ciapin1, Cebpb, Zfp580,
Lrrc40, Tmem167, Nacc1, Slc35f5, Rnf41, Znhit1, Mgst3, Haus1, Spata4, Tfdp2, Gpx8, Zfp354a, Arf4, Mrps21, Gpc4, Tor1b, Sack1d, Cavin3, Prkn, Clk1, Cnn3, Flot2, Kiaa0100, Nrm, Psmc1,
Ss18l2, Tet3, Mitf, Prss16, Hdac11, Auh, Gm26938, Srl, Zkscan3, Pop5, Ube2q2, Gzmb, Pard3, Rev3l, Cers6, Zfp687, H4c1, Ttc21b, Elf2, Ccdc122, Cdadc1, Mis12, Cdc42se1, Pld3, Bcap31,
Exoc3, Ndufc2, Zfp382, Svbp, Siah2, Hnrnpa2b1, Ubqln2, Foxo6, Lamtor5, Lpar2, Tbcd, Mif4gd, Dmtf1, Tmx1, Srsf3, Pola1, Trap1, Tubb4b, Xrcc6, Add1, Ubl5, Wdr89, Trmt112, Ccdc59, D5Ertd579e,
Plau, Lgals1, Nup43, Adam9, Gfm2, Fbxl12, Fkbp15, Xxylt1, Epc1, Ccdc85b, Ankle2, Mybl2, F2rl1, B3galt4, Tut4, Gm10845, Zswim7, Thoc2l, Tmem115, Tbc1d16, Gm20449, Slc17a5, Evl, Gsk3a, Dynlt1,
Diaph1, Cst3, F10, Eif4g2, Gm21981, Papolg, Zcchc14, Esrra, Ano6, Aurkb, Slc30a1, Il4i1, Fkbp1a, Gm10961, Alcam, Tsr3, Ddx39a, Anapc11, Ranbp1, Sarnp, Xylt2, Rhog, Cttnbp2nl, Uqcc6, Gchfr,
Dgat1, Cux2, Unc5c, Klhdc8b, Zfp251, Parg, Ets1, Mtcl3, Kazn, Pate2, Egr1, Rpl14, Pyroxd1, Pafah2, Snrnp35, Ilk, Gm266, Ifnar2, Lca5, Mgat2, Nnt, Chic2, Ifnar1, Ezh1, Snap29,
Atp23, Hps3, Zfp874b, Lims1, Ulk1, Vps4a, Gm9776, Tnc, Tex26, Rpl29, Usp12, Klf2, Mfap1a, Parp2, Nudt1, Ptprj, Fam234b, Nsun2, Hcn2, 2610021A01Rik, Vti1b, Ncoa2, Tmem64, Sypl1, Ppm1h,
Hnrnpm, Cntrob, Rubcn, Arid5a, Rrm2, Faf1, Tmem183a, Rbm12, Peak1, Cd24a, Ociad1, Dbp, Jmjd4, Alg6, Uqcr10, Coa6, Cct5, Scube1, Camsap1, Rps18, Avpi1, Epc2, Socs5, Spc24, Cdc23,
Dcbld1, Ccnb2, Supt20, Gnpat, Setmar, Eif4ebp2, Tet2, Zc3h4, Pde9a, Atg13, Shank3, Rps26, Tirap, Tmem223, Ndufb5, Etl4, Stk4, Sirt2, Map4k4, Id2, Zfp36l2, Fbxo42, Immp2l, Niban2, Bsdc1,
Mex3d, Utp4, Rps27, Luzp1, Ppih, Tnip1, Mad1l1, Ggct, Ier3, Rps16, Sdc4, Odr4, Surf4, Eif4g1, Bola3, Ttll12, Gle1, Ints9, Atg10, Dclk1, Prmt7, Rpl31, Mdc1, Olr1, Ift88,
Lrrfip1, Txnip, Slc46a3, Sdf2l1, Abcb7, Psen2, Vkorc1, Gosr2, Ttc14, Atp6v1g2, Bloc1s1, Ap1s1, Tubgcp2, Cct8, Mrs2, Klhl18, Fhod1, Ppard, Tmem25, Ppp1r14b, Oaz1, Rab20, Snx29, Ulk2, Tmcc1,
Rassf1, Hs6st1, Anapc13, Zfp791, Phkg2, Celf2, Rasa2, Slc39a11, Hacl1, Prpf39, Tmem135, Tes, Rbbp4, Cdc34, Ighmbp2, Slc35e2, Kbtbd4, Erfe, Eif3j1, Ppib, Thnsl2, Rce1, Inpp5f, Fem1a, Elp6,
Lmf2, Nmnat1, Tm9sf1, Fam227b, Rnf2, Adss2, Panx1, Pcbp3, Eri3, Enoph1, Naxd, Med13, Sdhaf2, Slc2a1, Prr16, Ngrn, Pura, Clk2, Cct2, Rbbp6, Wwp2, Gulp1, U2af1l4, Usp3, Pi4kb,
Hexim1, Gpx1, Wnk1, Gprin2, Thop1, Eml4, Lmbr1, Rai1, Supv3l1, Lrrc61, Gng12, Acp6, Blmh, Gipc1, Fam171b, Prkaca, Aifm3, Actl7b, Spata31d1d, Grik4, Disp1, Eif2b3, Med7, Gorasp1, Ndufs3,
Ccdc77, Mbd2, Traf7, Cox16, Zfp91, Rdx, Gnl2, Zdhhc5, Klf10, Ercc6l2, Ndufs8, Haus3, Pgbd5, Pacs1, Zmym4, Dgkz, Mfn1, Ramp2, Akirin1, Stox1, Ppp3cc, Mgmt, Cib1, Atf6, Dennd5b,
Zcchc8, Tmem41b, Plpp5, Lsm4, Cfl2, Riok2, Rab43, Zfp51, Kazald1, Gpbp1, Otud6b, Acsl4, Virma, Adpgk, Bahd1, Mtcl1, Smad2, Aste1, Dusp22, Kbtbd3, Cers5, Ndufv3, Dbil5, Tnnt1, Ppp3ca,
Pcnp, Klc2, Cdc16, Nsl1, Nfib, Jph1, Lacc1, Ficd, Mrgbp, Gbf1, Hlf, Tcerg1, Vps50, Ugp2, Mtif2, Gm12258, Smim30, Cdc45, Btg1, Rbm25, Amz2, Brd8, Rab1b, Ufd1, Rabgap1,
Cchcr1, Myo1c, Ncam1, Tmem185a, Tubd1, Rp9, Smc6, Hps4, Lonp2, Jrkl, Nudt9, Metap1d, Ppp1r10, Gtpbp4, Tprkb, Fermt2, Surf6, Dpp9, Tasp1, Snrnp200, Dclre1b, Lrp6, Rbm26, Cd99l2, Igsf8,
Cdkn2a, Fkbp5, Suv39h2, Arhgap35, Fam107b, Pcbd2, Fam222b, St6galnac4, Farsa, Ube2j1, C2cd3, Ist1, Lrrc4c, Rusc2, Psmd8, Cep112, Ssh3, Mif, Mob4, Erlec1, Mis18bp1, Hsph1, Sec61a2, Camk2a, Zfp7,
Tomm7, Rps11, Aven, Dld, Rac1, Fam171a2, Brd2, Trafd1, Tial1, Dennd4c, Comtd1, Dolpp1, C1qbp, Rab3gap2, Rbm41, Sod1, Glrx, Ssmem1, Gdf1, Rint1, Mrpl10, Rpl27a, Bud23, Tuba1b, Vim,
Arsg, Kmt5c, Rtkn2, Sptbn4, Suv39h1, Arpc5l, Ppp2r3c, Brf2, Fanci, Rpf2, Zdhhc12, Zfp703, Cep104, Slc39a9, Skic8, Ncapg2, Fam20b, Zfp142, Rom1, Mga, Ptdss2, Atmin, Ier3ip1, Stk32c, Iffo1,
Mageb3, Bcl10, Wbp1, Mtif3, Rpl5, Flad1, Psmc5, Dock9, Anxa5, Slc19a2, Nmd3, Jak2, Mtus1, Miip, Bloc1s6, B4gat1, Lrrc74b, Clpb, Arsa, Septin2, Paqr4, Tmem98, Ccno, Cnot8, Luc7l3,
Trim44, Ptpa, Cds2, Baiap2l1, Ggh, Avl9, Aak1, Tigd2, Actr2, Tbc1d19, Vhl, Cant1, Ddx19a, Inf2, Tram2, Sik2, Fastk, Vac14, Tmem248, Ss18, Tex10, Hhex, Greb1, Ppil1, Cwc22,
Adprh, Strbp, Scaf11, Rhbdd1, Ubtd1, Prss23, Hspb2, Neu3, Nelfa, Brat1, Serac1, Fam167a, Pcx, Ccdc97, Rnaseh2a, Rcbtb1, Ppp2r2a, Thumpd2, Uaca, Cfap298, Ino80, Rufy1, Nek7, Ssr1, Hyi,
Dync2h1, Qki, Gemin5, Hspa12b, Tcp1, Cfap74, Dcaf13, Nr1h2, Slc68a2, Diablo, Arv1, Gtf2i, Grpel2, Arhgef18, Elmod2, Rpl41, Mrpl57, Pawr, Crtap, Borcs8, Shb, Ccnc, Mesd, Nsd3, Reps1,
Psmd13, Zfp472, Mrpl49, Pcdh1, Polg2, Ensa, Jcad, Radil, Ube3b, Kirrel1, Chek1, Dbt, Nckap1, Cdk5r1, Mcfd2, Eps15, Nsdhl, Usp18, Asap2, Ermp1, Htra2, Zfp287, Max, Msantd2, Poldip2,
Mblac1, Exo5, Zfp787, Tmem203, Zfp706, Zfp595, Castor2, Cdc50a, Ptpru, Cyp39a1, Brca2, Anp32a, Apc, Nt5c3, Spata20, Rc3h2, Eif1, Nudt2, Rxrb, Nek2, Cdc42ep1, Higd1a, Gid8, Cbfa2t3, Pstpip2,
Sync, Hycc1, Mafk, Myef2, Atg7, Ska3, Nphp3, Ints4, Cops7b, Hsd17b12, Neil1, Stk24, Eef2kmt, Sqstm1, Clu, Rrm2b, Acvr2b, Kmt5b, Gpr141, Tdrd3, Dtwd1, Zbtb44, Atf1, Nuf2, Trappc1,
Cdip1, Macir, Zzz3, Rbmxl1, Zzef1, Zdhhc6, Zfp516, Mlxip, Slc4a11, Cenpn, Scarb1, Vamp2, Nubpl, Rims2, Traf6, Myo18a, Stag1, Matcap1, Calr, Sec61b, Tmem209, Anxa2, Serf1, Rita1, Ankrd9,
Cep19, Hhipl1, Tbcel, Dbf4, Chst2, Abhd17a, Traf2, Tmem131l, Plcd3, Aldoa, Utp6, 2810408A11Rik, Pde6d, Lyrm4, Obi1, Pcolce, Slc35a3, Sacs, Ofd1, Ppic, Zmiz1, Nectin1, Rpia, Actr1b, Pole2,
Asb15, Gm12728, Pabpc1, Nop16, Crybg2, Zfp217, Eif3i, Prkag1, Trav13-2, Srpra, Fnta, Anxa1, Harbi1, H1f5, Map2k3, Abcc1, Phf23, Zbtb2, Rccd1, Ktn1, Cdc42bpg, Rnaseh2b, Kif3c, Fancc, Rnf7,
Llgl1, Zhx1, Tmx4, Bbip1, Nf1, Ddx49, Epb41l1, Ndufv2, Rtn1, Fahd1, Bag2, Nif3l1, Ift22, Nr2c1, Zfp286, Slc11a1, Nfix, Rnf130, Golga5, Vps4b, Gm42878, Shmt2, Exosc3, Sf3b3, Xpo4,
Mtmr14, Zfhx4, Snw1, Trmt9b, Siah1b, Tomm22, Afg1l, Bcam, Maml3, Nxf1, Abhd18, Ubxn2a, Six1, Pecam1, Coro1c, Dapk3, Mrpl41, Zfp36l1, Noazfp, Smg8, Lrriq3, Kdm5a, Sox12, Pbx1, Ctxnd1,
Exosc1, Myh9, Wdr5, Ttc27, Bltp3a, D3Ertd751e, Arl2, Mrps7, Dars1, Trp53rkb, Spats2l, 2700049A03Rik, Cltc, Unc5a, Mpc2, Psma2, Epas1, Stx16, Ppp2r5e, Ankle1, Atf7ip, Rybp, Nxn, Desi1, Prpf40a,
Ostc, Ssr4, Cd244a, Get4, Lsm3, Marcksl1, Hcrtr1, Mlst8, Macrod2, Sumo1, Deaf1, Rps6ka5, Rbx1, Dnai1, Optn, Spice1, Myo9b, Vil1, Gata4, Zfp959, Baz2b, Mogs, Cr1l, Cox4i1, Zfp738,
Ccdc134, Ssx2ip, Mtch1, Crebl2, Cep120, Marf1, Fosb, Insig1, Trp53bp2, Rpl35a, Unc50, Slc27a4, Gm16253, Mettl25b, Ca7, Carf, Aph1a, Hsd17b7, Krcc1, Ighv1-67, Phf3, Pigq, Rnf138, Nrip1, Slc35g1,
Myo5a, Psmg3, Skil, Akt3, Fus, Itgav, Herc1, Trpm7, Pdss2, Card10, Kptn, Tmem86a, Stx1a, Cggbp1, Fam221a, Gabbr1, Mcm8, Gga2, Slco4a1, Etv6, Sir2l1, Rhobtb2, Sdccag8, St3gal2, Amd1,
Fubp3, Zfp60, Commd7, Smad7, Sf3b2, Zscan22, Lox, Peds1, Ptcd3, Tcf24, Mak16, Rbm22, Sav1, Lrrc8c, Dr1, Hoxb2, Riox2, Ralgps2, Jpt2, Ccdc17, Bnip2, Tmed2, Tmem120b, Rabep2, 9430015G10Rik,
Gnai2, Rpl27, Rpl6, Ksr1, Slc37a3, Mapkbp1, Man1b1, Tsn, Rexo1, Pold3, Dixdc1, Usp36, Igf2r, Tmem80, Stx5a, Eeig2, Ddb2, Lamtor4, Uck2, Nusap1, Sh2b3, Prdm1, Nde1, Lbp, Cdh11,
Asf1b, Flvcr1, Exoc7, Zfp788, Cd44, Cnih4, Clpx, Smim10l1, Mrpl30, Rala, Trim6, Dlg5, Rnd1, Zfp696, Sec24a, Ccdc127, Map2k4, Fau, Cit, Ccni, Agtpbp1, Mbd3, Mastl, Map2k5, Imp4,
Tmed7, Rela, Sacm1l, Ppme1, St7, Glud1, Tead3, Efr3a, Lcorl, Osgep, Atp6v1f, Zfp213, Limk2, Dph7, Bccip, Ctnnbip1, Clptm1, Amotl2, Cstf2, Cdan1, Cxcr3, Ppp1r3c, Lmnb1, Oard1, Ubr1,
Zfp995, Zfp65, Dhx35, Senp8, Rcan1, Ankrd12, Psme4, Prelid1, Cnppd1, Dap, Kras, Clcn4, Hras, Cep95, Chek2, Myct1, Gatad1, Aspscr1, Glul, Mrpl45, Lbh, Ndufaf5, Ccdc28a, Sgtb, Sipa1l3,
Coq2, Uimc1, Sufu, Hspb6, Qtman, Sinhcaf, Pdcd11, Susd1, Axin2, Hilpda, Ppfibp1, Dffb, Gadd45a, Ppp1r21, Alkbh8, Tnrc6b, Pcmtd1, Frmd4a, Fasn, F3, Zyx, Gemin2, Tspyl2, Mtnd2, Epha7,
Ruvbl1, Ap1s2, Strn4, Cmtr2, Kat7, Oxld1, Tmem116, Egln2, Kif24, Palld, Tubb2b, Asap1, Gm10715, Iqank1, Chsy1, Slc39a14, Rpgr, Npc2, Zfp105, Sox7, Dnajc21, Parp3, Hnrnpk, Invs, Taf5,
Ttk, Tmem147, Cul4a, Hdgf, Sdf2, Wtap, Prune2, Gtf2h5, Magt1, Selenoh, Pik3r3, Spint2, Zfp809, Foxred1, Chtop, Dcaf5, Ctr9, Poli, Zcchc7, Ccdc126, Mzt1, Tmem87b, Prkcg, Ttc19, Zfp318,
Derpc, Urm1, Dnaaf3, Actb, Abca3, Wwp1, Tprg1l, Nsd2, Tk1, Ginm1, Agbl5, Msl3, Gclm, Tsr1, Mcm6, Mtg1, Pwp2, Pbrm1, Trip12, Vps11, Scn3a, Ost4, Bnip3, Ippk, Blvrb,
Plekhf1, Wdr25, Map3k4, Ark2n, Fam229b, Brd9, Hexim2, Tank, Hcfc1, Mad2l1bp, Por, Rps3, Midn, Phyh, Abhd13, Pef1, Nop10, Pex7, Garin1b, Gm21974, Gtpbp10, Srfbp1, Prkx, Gm10447, Eno1,
Grsf1, S100a2, Abi2, Utp3, Hypk, Trip13, Ubxn8, Tpi1, Mxd4, Gm6658, Bmal1, Cavin1, Rnf26, Birc2, Batf3, Inip, Stk16, Zkscan8, Polr2a, Ift172, Dph6, Vps35, Eif2b4, Arl2bp, Ctdspl2,
Dram2, Nabp1, Fundc2, Zc3h6, Rnf38, Ccdc25, Plcb3, Rtca, Eef1g, Efnb2, Cep68, Hist1h2ap, Zfp146, Acot7, Agfg2, Eif4e2, Dusp16, Armh3, Nppb, Mff, Nhsl1, Gga3, Rab6a, Sp1, Hivep2,
Snapc1, Rhbdd3, Ddx50, Pak4, Elovl5, Jup, Zranb3, Vps37c, Zmym1, Rpl30, St13, Men1, Cd40, Prpf19, Ptcd2, Hnrnpa0, Rbm38, Rangap1, Cldn13, Fntb, Polr2m, Usp25, Rab27a, Numbl, Phc2,
Kxd1, Rarg, Btf3l4, Prpf4, 1810024B03Rik, Ddr1, Fez2, Chaf1a, Ppp4r2, Aup1, Gm7008, Filip1, Atad2b, Vps37a, Ik, Mttp, Cog6, Elac2, Hsbp1, Ubiad1, Troap, Timmdc1, Usp24, G3bp1, Hus1,
Cyb5r4, Cyp51, C730034F03Rik, Csnk2b, Wasf2, Cenpt, Nosip, Shoc2, Atf7, Mta3, Sec11c, Zfr2, Mapk9, Cdca3, Pcgf5, Glis3, Plxnd1, Cxcl1, Cep70, Cep76, Rbck1, Seh1l, Zdhhc13, Tmsb4x, Akt1,
Tomm5, Plscr3, Hoxd8, Papola, Dhx36, Gatd3a, Atxn7l2, Haus2, Nfkb1, H2-K1, Phf5a, Ccnk, Ssbp3, Hars1, Pgpep1, Zfp691, Sat2, Jmjd6, Sppl3, Fmnl3, Nabp2, Ints8, Dnajc27, Irf2, Vps52,
Utp11, Gramd4, B4galnt1, Nup58, Polb, Spryd3, Itpa, Ldlrad3, Capn10, Nop58, Sun1, Itga3, Fbxo3, Cntrl, Cdc14b, Zmynd12, Aip, Arl10, Adam17, Arhgdia, Ift52, 1810010H24Rik, Lrrc47, Mrm2, Ranbp9,
Psca, Cdipt, Mipol1, Stkld1, Zfp82, Dock6, Dcaf17, Fdft1, Wdr3, Mroh1, Tpcn1, Sh3bp2, Syde2, Dennd5a, Phospho1, Rpl23, Vps26c, Usp19, Rab3gap1, Ercc1, Nxnl2, Dgkq, Scg5, Jade1, H2bc21,
Fbxl4, Gps2, Wdr41, Star, Carm1, Usp48, Atraid, Rhob, Ssr2, Ifngr1, Ctsl, Slc29a4, Mtdh, Kcnk5, Snrnp70, Crebrf, Gtf2ird2, Pced1a, Ift25, Kif5c, Tmtc3, Gm10277, Tada2a, Fbh1, Zfp68,
Col5a1, Ino80c, Stim2, Cebpd, Kansl1, Plekha1, Cip2a, Nat10, Slc38a10, Cbfb, Zfp407, Zfp521, Tenm3, Ankrd40, P4ha2, Ddit3, Slc35a1, Eml6, Sh3bgrl3, Snrpa, Isyna1, Tmem109, Nkd1, Csnk1a1, Crkl,
Epb41, Rpl36a, Myadm, Slc25a19, Arhgef9, Ass1, Schip1, Mapkap1, Dhx34, Lyrm1, Arih1, Plcl2, Zbtb20, Alkbh4, Pskh1, Ggps1, Tbc1d7, Dnaja3, E2f7, Mrpl58, Plekhf2, Adck5, Frg2f1, Srp14, Espn,
Hivep1, Pip5kl1, Rpap2, Mmd, H2ac7, Ccsap, 3110070M22Rik, Eral1, Cdkal1, Gid4, Nme4, Parvb, Rasl11b, Rad52, Mdm4, Hspa4, Ugdh, Agps, Ugt1a1, Rpl13a, Mthfd2l, Fis1, Ufsp2, Tomm34, Zfp994,
Snrpa1, Cers2, Wdr45b, Znrf3, Homer1, Lins1, Gpcpd1, Exoc4, Ccnl1, Mettl6, Agbl3, Slc39a3, Ccdc47, Txlna, Cirbp, Edem1, Wdr73, Paics, Tfg, Hspe1, Septin10, Akip1, Zfp110, Rpp25l, Psmb7
